Gene list: ZR75_1
Species: Homo sapiens
Database: Harmonizome dataset BioGPS Cell Line Gene Expression Profiles
Set type: cell line
Association: gene-cell line associations by differential expression of gene across cell lines
Measurement: gene expression by microarray

High expression (1219):
GAGE3 SHANK2 POMT1 LRRC37A3 CKMT2 PGR VAV3 PIP MAPT TP53I11 P2RX2 LIN7B SERPINA6 APBB3 HSD17B8 PAGE4 FRAT1 ELAPOR1 ZSCAN18 RIMS1 GRTP1 RGS11 FCF1 RABGAP1 H2AJ
BAIAP3 LOC100507424 CLPS PDCD6 C5AR2 PAQR6 ZBTB3 GTF2H2B NCAM2 LDAF1 MYNN RPL35A IRX5 PITX1 SPDEF DHTKD1 ABCA2 YIF1B PP14571 XPNPEP3 DLX4 RAB25 RAB26 TJP3 PRLR
GNAT3 SENP5 KATNIP VPS8 WNK1 DNALI1 MICALL2 TESMIN TTC39A TMT1A NDST4 KREMEN2 LOC81691 SNORA21 GRHL2 VCX2 GOLGA4 ELF5 UPK3B PIGZ SYCP2 MED13L PRKAG1 PGCKA1 CALCR
MSX2 TPTE GREB1 ESRP2 ARHGAP15 ASIC3 MAP6D1 L3MBTL1 SNRNP35 SLC1A6 SUOX OTOR LDB1 GNGT1 GATA3 VPS37C PRRG4 EFHD1 MCCC1 RIPPLY3 UBXN7 TRPS1 TSPAN31 ZDHHC11 NDUFB5
NUMA1 SPA17 ARL3 PARL WWC3 POLR2H EIF4A2 HFE TMEM132A USP13 AUTS2 XYLT2 GTF2H3 NDUFA2 MFN1 NOL3 RMND1 ZNF135 KDM4B NCBP2 INTS5 CA12 SPIN2A CFDP1 NPFFR1
SIAH2 KRT19 YEATS2 FXR1 COPS5 MRPS18B GSE1 SEC62 DDR1 UBN1 FAM131A USP22 LRBA RACGAP1 LRIG1 ATP5F1C LSM3 ZMYM2 HSPA4L CLIC3 MRPL22 TMEM186 NDRG3 SMC4 ZFC3H1
ACAD8 GSTZ1 MRPL49 LETMD1 PRKCI EEF1G TSFM SYNJ2BP ATP5F1B GMEB2 WDR55 RALGAPA1 PAAF1 BDH1 SRP54 OGA ZBTB5 GPKOW EFNA3 SATB1 OPA1 HSDL2 NDUFB1 PMS2P2 ST14
COX8A OXR1 TAF1C PUS3 PPP1R2 HARS2 LARS1 RGL2 ACYP1 ZNF721 TFRC DGLUCY MZT2B PCGF2 GSTM3 METTL25B SDHA NDUFAB1 NFRKB EIF2B1 GPR37L1 TRAPPC4 NACA NCAPD3 CACNB3
HLTF HILPDA PAK2 PRRC2B CEP70 DVL3 DLG5 POLG2 TRPV6 NOTCH3 ZNF652 CSAD PODNL1 MGP CISH MLXIPL LOC100272216 RHBDL1 CDH10 BRWD1 KAZALD1 PCP4 CRABP2 MTCL2 LIN28A
AGR2 DNAJC28 PLEKHH3 PPP1R3D ANXA9 STAG3L1 ABHD18 CD36 VASH2 DSCAM GRIA2 CACNA1I SMA4 NOD2 FOXA1 SLC6A4 ABCC6 COXFA4L2 CCDC15 CLDN3 PPIL6 ESR1 SYT12 SLC1A2 TUBBP5
JAG2 RUBCN MUC1 ADRB3 KIF3A MTARC2 RTN2 MARK2 NDE1 OR1F2P POLL BPTF MYG1 SGSM2 SDHAP1 CFAP298 MEN1 ROGDI MRPS16 MACROD1 GID8 PDXDC1 COG7 SUZ12P1 HOXC10
NDUFS2 NKTR COX4I1 NDUFA10 PXMP4 CELSR1 NFS1 SIDT2 ALDH6A1 HCG26 SEMA3F KLHL24 TP53I3 NAIP PBX1 TIMM17B MDH2 SSH3 EML3 XBP1 RAB11FIP1 RPL41 IL19 RPL32 DDHD2
PSORS1C2 ATP8B1 DCPH1 TOB1 CUEDC1 CORIN AKT1 PAN2 CS NSUN5P2 DBT MAPK8 SPG7 SORL1 RPS14P3 SNX16 PDCD4 TMEM134 TRA2A KIAA0485 TTC17 UQCRC2 SERPINI1 HOXC6 MAGEF1
ZNF665 NDUFB11 TMEM106C ACAP2 KLHL27 ERGIC2 FKBP4 HS3ST3B1 TM7SF2 ERBB3 SYNGR1 ULK1 GRPR SRRM2 TAOK1 ACSF2 ZBTB43 KLHL28 FCER1G MB LYPD3 YBX2 APOC4 MFSD11 ATAD5
SLC6A16 HPN OLFML3 PCDHGB5 ACBD4 SULT2B1 DNAJC22 EPN3 SEC31B PADI3 ANGPTL4 NLRP2 SELENBP1 PPP4R4 HMX1 CYP27B1 THSD4 ZNF556 RBM4 EPHX2 TRIL LRCH3 ELMO3 SPINK4 ROBO4
HABP2 TLR5 FBXW12 FLJ22184 SLC9A2 SPAG4 ZNF440 TMEM40 SEMA4G SLC4A5 H2BC8 SMARCD2 CACFD1 DND1 ZNF204P RARS1 CEP295 SCUBE3 BTNL8 TGIF2 GABRQ AOPEP RFC4 PPM1H NDUFC1
UBE2V2 SFSWAP COIL ATP5MJ CSPP1 ZNF7 LOC1720 PDHB TMEM223 UNC119 CUL5 CYB561 RPL31 HAUS2 PRRC1 ARMC1 PTK6 DTX2P1-UPK3BP1-PMS2P11 NDUFB8 TRMT112 ADGRL1 EIF3H VEZF1 ATXN3 C6orf47
PIEZO1 RIDA ESPL1 UBE4A RSRC1 ODR4 CYP4A11 RNF114 NIPAL3 GOLGA2 SLC11A2 PDGFB MNAT1 FAM20B HELLS LEMD3 MTCH2 PHKA2 POLR2G OXSM SLC37A4 RPS28 CDK1 TRIM37 RNF139
HELZ NPDC1 COL19A1 ZNF669 HEATR6 NR2F1 RPS20 NRGN RPL7A FOLR1 ZNF692 ZNF345 PRR11 CBX8 PGRMC1 POLR2J4 FASLG CCDC87 DPAGT1 HMCES ZSWIM8 PFDN5 TUBD1 ACVR1B ZNF44
PMS2P3 PTCD2 EPS8L1 SALL2 SLC50A1 SF1 VPS11 AZGP1 DAAM1 SLC25A16 PTGES3 NFATC2IP COQ6 ACSS3 NEIL1 KLK8 TEX11 FBP1 ZNF248 CEBPA RNF19A PRSS53 CDC50B ADIRF GHR
CBFA2T3 MPP2 SERPINF2 ARHGAP32 TNNI3 ZNF202 INHBB CHEK2 NPIPB3 CLUHP3 BCAM OR10H3 ZDHHC8BP CLDN4 LRRC37A4P CES1P1 MANBA ZNF814 MAP3K13 HECTD4 FLT1 PRPF18 ATXN8OS H2BC15 CDKN3
CTPS2 DLAT FBRS IVL PARD6B AGGF1 ZNF862 CD5L CLN3 NECAB3 CAT DGKZ ZNF160 UBE2C RALGPS2 DOC2A CLTC BCKDK GANAB GOLGA3 PFKFB3 ZNF83 MRPL42 EAPP ECT2
WSB1 NKIRAS2 ANK3 ARFGAP2 SFTPB VDAC2 TRMT61A CKAP5 PIDD1 KCNE2 CYP3A4 PSKH1 CNPY2 SH3YL1 LRP2 TBK1 EFCAB11 RHAG TTYH1 F11R SPTBN2 POLR1B DSN1 ATAT1 WDR37
GFER DHX16 EIF3E TROAP ABHD11 ORMDL2 EMP2 PRKCZ C2CD2L TOMM70 YLPM1 ALDH7A1 NACA4P ZDHHC7 RPS24 MPHOSPH6 NOTCH2NLA LOC440434 RBM12B SLC35E1 PRR14 CTNNBIP1 NUP107 ARPC5L NSUN5P1
TIMM8B C8G GUSBP3 C11ORF48 GTPBP4 NDUFS3 NAA15 GPATCH4 PDE4C MARK3 STUB1 MUC4 PFDN6 CC2D2B PLCH1 GSK3B LUC7L3 ZNF611 SLC4A8 ADCY6 MXD4 HAL APOO NAXD MCCC2
PACSIN3 STAP2 FAM182A ZNF467 MAP3K12 GSDMB ADAM11 RAB6B AMH CDKN2A-AS1 LAIR2 HMGCS2 EBLN2 KIAA0513 MAGEA11 FAM120C VIPR1 S100A8 KRT23 PPFIA3 TMCO6 TACR2 KIAA0894 CFB KNTC1
PTPA C2CD3 MAGI1 ABCA5 CSE1L SLC24A3 COX6C C2orf72 WDR26 ENTREP3 NPEPPS SPSB3 MYL6 TMEM258 DERA EPM2AIP1 RABEP1 SLC44A1 ZWINT PPIEL TOM1L1 DPM1 DDO PIK3R4 RBBP7
CELF1 COX15 BTG1 DELE1 TEAD3 PRKG2 CUBN SSR2 VIPAS39 NDRG2 EIF4B OR7A10 GOT1 TNKS2 DDX50 IK TSPAN13 PPA2 RSF1 IARS2 SMARCC2 NAA40 SLC25A20 MTMR4 SLC2A4
ERI2 UBE2N PIK3CA MYOG ITPKC MED1 PRKDC BCAS1 CHCHD2 FKTN PANK3 CD163 R3HDM2 PSMA6 COX6A1 IER3 SLC7A5 NAAA ZNF562 SPATS2 LCMT1 ZNF613 ARL6IP1 KDM2A TMBIM4
MICB CTSF ABCF3 POMC TOP2A HMBOX1 RBP3 ATP6V1A NANS PDZD2 CRABP1 SYT17 PRSS8 EHF GABRP ACSM3 PRR15L DCAF16 IRX4 PRSS22 ABCA3 REL CARTPT HYAL1 PON3
P2RY2 TRIM66 PRRG2 PAK3 GUCY1A1 BCAS4 CNNM4 TBC1D30 IL17RB PLEKHF2 SLC2A11 ALX3 ITIH4 FBXO21 IL1RN FER1L4 ELP4 LRP2BP WBP1L PLA2G5 FAM216A LAMTOR2 MPL NAT2 STAU2
PSPC1 TMED2 LINC00260 AKAP10 PARG KDM5A FLJ42627 SCAF11 PCCA PCDHGA8 SETD5 B3GALT4 ACTL6A TOR1B RHOD PPFIA4 CPT1A TRPM6 DRC4 ATP5IF1 RSPH6A MRPL48 MAGED2 GIN1 ACAT1
RPS18 PEX16 RPL28 TMEM50B NME3 MINK1 MRPL16 VPS37A GMPS TMX2 ISG20L2 STMN4 DCLRE1C ZXDC RAE1 SOX15 FKSG49 ZRSR2 CPN2 RC3H2 COL10A1 COPZ1 MSH3 HIP1 ALDH9A1
HDAC11 CLNS1A ZFYVE21 DCAF10 KHDC4 MRPS22 BBS1 MTRF1L GPR22 PSMD11 CMAS MSANTD2 RSRP1 TKFC VPS52 NDUFS1 MTUS1 ABCD4 AP1B1 DHX35 SEPTIN8 PBLD UBE2L6 MED7 SETDB1
AKAP11 TBC1D15 KIF13A HR IFT20 CRYGC THYN1 CDK10 CCDC25 MED13 TEX2 CA8 SIX1 GSDMD DOK2 RNF13 MGC2889 PER3 AMZ2 ATP5PO ACOT8 POU2F3 DAGLA PRRC2A MYCT1
LINC01558 PSG11 COL9A3 KRT15 TRPM4 BOLA1 PPT2 OLFM1 CCZ1B OCEL1 SLC46A3 KLHL35 TACSTD2 PGLYRP4 STARD8 SEMA4A CYP11B2 CAPN9 CARD9 ENTPD5 FAM168A ADIPOQ SMUG1 EPHB3 MLF1
TMEM120B MAPK4 ZNF573 C2CD2 BRF1 ALG3 UBXN1 MADD UQCRQ TIMELESS WNT10B MCM3AP EI24 IGKV4-1 CHD3 SPAG7 CDS1 TBCCD1 DIABLO POLQ NCOA3 PDHX PRORP CD82 HIGD2A
PCYOX1L ZNF385D STAU1 TTI1 OLR1 COQ8B SUN1 CCDC71 MOAP1 PCNT TNK2 MBTPS1 RPS23 CTNND1 DHRS11 RPL6 FRAT2 GEMIN8 MARCHF6 OTUB1 PRLH HMMR TMEM109 IFT46 PSMD12
MRPL57 KIAA0586 ZNF148 EIF2B5 ZNF91 PPP3CB MIR622 NTHL1 ABITRAM SMG8 GINS2 PHKG2 PRUNE1 PACS1 ZBTB11 TUFM CCNL1 PDHA1 NEK2 ATP6V1H SLC13A3 PSMC1 PTGDS GOSR1 RPL23A
DLG1 LLGL2 XPOT RGS14 RPL15 RPS6KA5 SCN1B MDC1 SULT2A1 MYO1C CEP290 PTPRO WAPL FNBP4 NPHS1 TMCO1 SDF2 HSBP1 SS18L2 CCDC9 ISYNA1 PTRH2 SLA PRKAR2A CIT
JPT2 CALCOCO2 GABRB2 SUGP2 PTTG1 RPS6KB1 NAALAD2 RACK1 CALCOCO1 CLK2 RSRC2 MKS1 BAGE ALPK1 CARD14 UBE2G2 COMMD9 GLS2 PMVK GUCA1B DDR1-DT CYBB DENND1C APOD SKAP1
EPPK1 ST8SIA1 EFS TTC9 B3GNT4 DYNC2H1 FABP6 CRLF1 MCM3AP-AS1 LAMP3 UCN TOB2 CAMKV TBL2 ATP5MG EIF3M DCAF13 DOP1B TIMM23 AMFR PCMTD2 TEX12 SDHC CDKL3 DBH
PPP4C SRCAP NIPSNAP1 BAZ2A NLGN4X GBF1 CD19 FCAR LCOR TUBG1 COL11A2 SLC3A2 TTLL1 SEMA6C USP21 C2orf68 REEP5 INSL3 SPAM1 CRIP2 TBC1D31 C10orf95 TFAP2A USP10 CNTNAP2
TMEM80 ERC2-IT1 INPP5E RAB11A CCL7 PCDH11Y CCDC28B ANKRD55 FAM204A ZNF609 RPL39L MRPS34 SAP30L B4GALT1 RAF1 ZBTB40 TCEA2 GGCT ATG16L1 FAXDC2 HPGDS TM9SF2 TIPRL TEX28 ROR2
DSP DNAJB14 HSPB1 PLAAT1 SYNGR3 MIS18A CMC2 APOE GFRA2 UBXN8 KMT2A HIPK1 NF1 LRCH4 ZMYND8 COX7C HLA-DQB1 CLEC2B DRD1 AIPL1 ADAM20 HTR7P1 ERG GNG13 DPM2
SLC22A5 RPS3A RREB1 ADAM8 ASRGL1 IQSEC1 PIK3CB BLVRB RPL7 TUG1 NFIB N4BP2L2 CYC1 DIDO1 ETV2 ARID4A CRH ZBTB44 SHLD2 ANG GALNT6 KLK11 GLB1L2 WFDC2 HLA-DMA
GSTT2 CDK18 ZNF239 CDH1 IRF6 TMPRSS2 ANO1 SIRT4 CXCR5 LOC729164 MTTP SNHG32 MMP13 CEP350 CLP1 SNAPC3 TMUB2 RBM6 PTGER3 WIF1 DLG2 RPN2 PRDX2 KCNN1 CEP152
TNNT2 CD1A ATP5MC2 GBA3 CAMK4 MON2 CHD7 CAMLG CENPU CTSO ATXN1 CA1 FAM149B1 FBXL18 SARDH KNL1 SNX19 BLTP2 SRPRA MLH1 SIGLEC6 ITGA2B TTC3 CDK12 ANKRD11
ABAT MAP2K7 UQCRH EXPH5 COXFA4 GRINA KAT6B SIX3 FXYD3 TMEM268 VPREB1 EMSY LRRC75B ASIC4 ZC3H7B C3orf36 NMRK1 ZFP36 PCCB

Low expression (682):
MPZL1, LOC100129361, TIGAR, BTG3, TPM4, APOM, RPS6KA3, ECHDC1, CTPS1, NUCLEOLIN, BZW1, DDA1, CNPY3, RTCA, DDX47, OR7C2, MMUT, MCL1, AAMP, MYBPC3, SLC25A40, ABCF2, RNF138, CDS2, PDIA6,
DNAJC10, BCAP29, LINC00574, CCDC7, SMAD2, FAM76A, CHMP4A, ACTR3, TCF12, AMD1, CBFB, WTAP, GAPDH, IRAK1, ALK, RANGRF, GPN2, CHST3, PIGC, PLEKHO2, STK17A, HSD11B2, ZFAND5, PARP4, GADD45A,
SLC39A14, OGFOD3, GPX1, DGCR5, DPYSL2, FEV, ASCL3, RPRD1A, GCKR, TMEM50A, AGFG2, TJAP1, CUL1, ME2, RNF8, PLG, AVEN, MSC, SACS, FAM3C, ESS2, BMP1, OR10C1, NXT2, SNRNP40,
SLC15A3, CHMP1B, SAP30BP, ACSL4, YWHAH, COG5, PES1, SP3, MAPK10, HSPH1, MEF2A, AGPS, DEFA5, RRP9, PTPN21, PEPD, VENTX, ZBTB18, ZYX, DRD4, SEM1, ANXA1, TMEM62, MEX3C, PHC2,
PAQR3, EGLN1, SMU1, ST7, FLNA, GALNT1, CLN6, SDCBP, UFD1, FBP2, TNFRSF4, PJA1, DUSP11, EMD, CDH16, FEZ2, CMPK1, SLC16A1, TM4SF4, NCBP1, RFK, CSRP1, DRD2, RNF185, PRMT1,
OR12D3, RAP2C, P2RY4, TP53BP2, SOX18, STX18, P3H1, TPO, RAP1GDS1, MTERF4, UBE2E3, NPLOC4, GCLM, MBD2, TPGS2, OXCT1, HSD17B11, SLC17A3, FPGS, FUT8, PIN1, CASP8, IFNGR1, AGFG1, KXD1,
MCFD2, TSSC4, NUP42, CAB39, MATR3, BIN1, M6PR, GALNT2, PARP3, YWHAQ, MAP4K4, SRP72, GSTM5, GSTP1, FAT1, CASQ2, ASIC2, ACVR1, DNAJA1, KLHL18, UXS1, AP2A2, VIM, WRNIP1, MED23,
BICD2, FKBP1A, ADPGK, DOT1L, MAPRE2, MACF1, MYC, CD320, TMSB10, GPX5, EPHA2, MPP1, C11orf58, PABPN1, SFT2D2, GALNT7, YY2, LDHA, PDZD8, ADI1, POLR3C, EXT1, YBX1, AGO1, GEMIN7,
KATNB1, BEST2, TMEM127, CLIC4, UPP1, NPY6RP, ELOVL5, DYNLT3, ADRA1B, PRMT5, NSDHL, PPP4R1, LHFPL2, GNAZ, ZZZ3, OAZ1, MRPS12, SCAMP5, WDR1, GPA33, ISCA1, TUBB2A, FZD8, CSRP2, LHB,
GNB5, OSBPL8, INPP1, RHD, KHNYN, NUP50, TRAF1, WDR43, BRCC3, ISG15, GBE1, RHEB, DDX3X, NADK, BTBD1, NXPH3, ADAM10, SELENOF, LRRC20, PKM, SLC9A6, XCR1, HEXA, ACSL3, TFCP2L1,
NECAP1, NFE2L2, TLR4, SLC30A1, SLC20A1, GTF2H1, TRRAP, IL22, ILK, ARPC2, FAM193A, PCDHA5, CTF1, KLF13, RAP1A, ZNF215, TTTY15, TBX10, ACOT7, CAPZA2, LDLR, MRPL23, GATAD2A, MTMR6, BCL2L14,
HBB, NUP93, MARCHF2, ELF1, TPI1, HRC, GORASP2, NUDT18, TMEM14A, PRL, AKR1B1, ZMYM6, ERCC4, H2AC4, TSLIG3A, ZSCAN32, CYP20A1, TSN, STK38L, GFRA3, MPRIP, SMAD4, TRIM25, DNAJB6, TIMP1,
CCDC93, PARM1, GNB1L, CHRNB4, ABCG4, SLC39A6, RAB8B, KRT2, SMAD3, SFMBT1, IER3IP1, USP2, NPC1, QTMAN, ARHGDIA, SARS1, SEPTIN2, HTR1F, SNX7, ALOX5AP, LOC157562, ATP4A, AMMECR1, ALAS2, CDX2,
GCC1, CAMTA2, EIF3J, STXBP1, LINC03124, ATG10, SPTBN1, FTL, YBX3, PRKCE, PALS2, CLASP1, TMPRSS6, ELP5, QDPR, PRPS1, PTGS1, DAO, SLCO2B1, SELPLG, PSMD10, SSUH2, SNX1, ITPRID2, RFX2,
SYPL1, OSTM1, PDE6D, RBBP8, ABHD17B, MST1, ARF5, SMURF1, PIP4K2A, PSG2, FYN, PHC1, UROS, SRI, GPX2, TCN2, GFRA4, NGB, HCRT, ZKSCAN5, DST, ODC1, GP9, TLE4, FAM110B,
SLC7A11, HTR1A, DAAM2, MBD1, SDR39U1, CHODL, GPT, SBF1, GNA13, CALM2, KPNA3, LCN1, PCBP3, SNX29, SPATS2L, UBE4B, UBE3C, BAG2, NDNF, DHX58, GULP1, SEH1L, CR2, RECQL5, TSSK2,
SPRED2, SERPINE2, KIR2DL3, NSG2, CRHR1, MMP7, MYO1B, PLCB2, HGS, CORO1C, SNX17, CES3, MCHR1, KLF6, EMC9, SRRT, PKD2L1, PTP4A1, GPATCH3, TSPAN3, AGTPBP1, PTP4A2, EDEM1, AVP, DENND2B,
ROCK2, LINC00312, CAPNS1, MARCKS, UBE2J1, FAM163A, HS3ST2, PDPR, PRKACB, AQP9, TFIP11, TLCD3A, RFX3, MKLN1, PLIN1, NFYC, CZIB, KCNIP1, PMP22, RBMS1, TXNL1, EFNB1, PTDSS2, MRPL44, DEF8,
EID1, WDR4, SEC22B, FASTKD1, LIMS3, ACTN3, LRRC8D, MSN, SH3BGRL, CD101, STIMATE, PRPF31, MAP4, TIMM44, CHPF2, GDF3, EPB41L2, WDTC1, DOC2B, TRIP6, LIMS1, ROPN1B, FBXO7, ACTG1, SPAG11B,
TFPT, CXCR1, RSU1, NAMPT, PGLYRP1, RDH16, VAPA, TRIM68, DEXI, PTCD1, FABP5, NR3C1, EML4, TGFBR2, ZBTB7B, CHRNG, NETO2, GNAI1, RALB, TRMT1L, IDH1, DRICH1, EHBP1, ETV5, NFKB1,
EOGT, DNAJB4, BTN1A1, RPS4Y1, CAV1, MYO9A, VNN2, PPP1R37, SEPTIN10, CD93, TM4SF1, SRGAP3, NRL, DPYSL4, SLC4A1AP, LCMT2, CHIC2, GNAI3, APBA3, KCNH4, TRMT1, GMFG, SNRNP27, SH3BGRL3, SEMA4F,
LAIR1, SRM, LAPTM5, HBS1L, SGCB, RND3, HDAC2, TMEM33, RBM28, CDC14B, F9, PGD, TBPL1, KRT1, AP2B1, CNTN2, TMX4, GLI1, RNASEH2B, APOBEC1, ME1, KLK5, FNDC4, FAIM2, IGBP1,
PTPRJ, CCL22, CYP51A1, BCAP31, E2F4, ZMAT5, OR2S2, OR1G1, ZDHHC6, TACR3, ATP1A1, KIF25, ATRAID, TMEM165, CYB5B, MEIS2, TFF1, SOCS7, SLFN12, HPRT1, SAMD4B, CPEB1, ZNF536, FOSL1, PRMT7,
TPMT, SUGP1, LOC100286895, GLS, IFRD1, KPNA6, CYB5R4, SLC66A1, SLC7A2, SLC20A2, GCLC, GYPB, HHLA1, SOCS5, ZDHHC14, TTLL4, AKAP12, C1orf216, FOXC1, PRKCA, APBA1, KIDINS220, SH3TC1, FADS3, DDX5,
CHIT1, PFKFB1, UPF3B, CCR4, DMBT1, SAA4, IL33R, SOX10, MAGOH, SLC22A14, DNAI2, CXCL9, EFCAB6, ADRA2B, NEU3, CALD1, LBX1, H3C2, SLC5A7, TRAM2, YWHAH-AS1, SH2B3, GLRX3, RASAL1, NUP98,
CRHR2, TCEAL9, FNDC3A, IL2RB, ITGAX, PPM1B, RPS6KA2, CAV2, HCAR3, TPK1, TRIM15, MAPK1, TBC1D19, NFIL3, GAPDHS, FGF6, PRPH2, CYP1A1, NPAP1, PPP1R15A, A2M, PF4, EFHD2, CCDC88A, PKD2,
RNF220, CMC4, UNC93B1, BAP1, GUCY2F, AQP8, MYL12A, PLA2G2D, PRNP, ITGB1, CYBC1, ZNHIT2, FER, TRDMT1, NEDD4, TYR, AKT3, GSDME, IDUA, IL12RB1, CCR2, CHGA, SCD, CYBA, VBP1,
CAMK1G, CST8, COPS2, KIR3DL3, FOXN2, CIDEA, DAD1
